# citrate-L-glutamate ligase activity

Organism: Danio rerio
Source: Gene Ontology annotations
Aspect: molecular function
Evidence codes: ISS sequence or structural similarity

Catalysis of the reaction: ATP + citrate + L-glutamate = ADP + phosphate + beta-citryl-L-glutamate.

Genes annotated directly (1):
- rimkla (ribosomal modification protein rimK like family member A): enables, ISS

Identifier: GO:0072591
Parent terms: is a ligase activity, forming carbon-nitrogen bonds
